Organism: Homo sapiens
Source: Harmonizome dataset HMDB Metabolites of Enzymes
Set type: metabolite
Association: protein-metabolite associations by manual literature curation
Measurement: association by literature curation

Genes (77):
- ARFGAP1 (ARF GTPase activating protein 1)
- PLA2G2C (phospholipase A2 group IIC)
- ATP11C (ATPase phospholipid transporting 11C (ATP11C blood group))
- LYPLA1 (lysophospholipase 1)
- PLSCR2 (phospholipid scramblase 2)
- ABCB4 (ATP binding cassette subfamily B member 4)
- PLCD3 (phospholipase C delta 3)
- ATP11B (ATPase phospholipid transporting 11B (putative))
- PLSCR5 (phospholipid scramblase family member 5)
- ATP11A (ATPase phospholipid transporting 11A)
- PEBP4 (phosphatidylethanolamine binding protein 4)
- PEMT (phosphatidylethanolamine N-methyltransferase)
- PLA2G4D (phospholipase A2 group IVD)
- ATP9A (ATPase phospholipid transporting 9A)
- SGMS2 (sphingomyelin synthase 2)
- PLA2G2F (phospholipase A2 group IIF)
- PLA2G15 (phospholipase A2 group XV)
- PLTP (phospholipid transfer protein)
- PLA2G12A (phospholipase A2 group XIIA)
- PLD2 (phospholipase D2)
- LPCAT1 (lysophosphatidylcholine acyltransferase 1)
- PLSCR1 (phospholipid scramblase 1)
- ATP10B (ATPase phospholipid transporting 10B (putative))
- PTDSS1 (phosphatidylserine synthase 1)
- PITPNM3 (PITPNM family member 3)
- PLA2G3 (phospholipase A2 group III)
- PLSCR3 (phospholipid scramblase 3)
- ATP8B2 (ATPase phospholipid transporting 8B2)
- PLA2G12B (phospholipase A2 group XIIB)
- PCYT1B (phosphate cytidylyltransferase 1B, choline)
- PLA2G4F (phospholipase A2 group IVF)
- PITPNM1 (phosphatidylinositol transfer protein membrane associated 1)
- PLA2G2A (phospholipase A2 group IIA)
- PLA2G2D (phospholipase A2 group IID)
- SCGB1A1 (secretoglobin family 1A member 1)
- PLA2G2E (phospholipase A2 group IIE)
- PLB1 (phospholipase B1)
- CLC (Charcot-Leyden crystal galectin)
- PITPNA (phosphatidylinositol transfer protein alpha)
- PITPNM2 (phosphatidylinositol transfer protein membrane associated 2)
- PLA2G5 (phospholipase A2 group V)
- PNPLA6 (patatin like domain 6, lysophospholipase)
- PLD4 (phospholipase D family member 4)
- LYPLA2 (lysophospholipase 2)
- MOGAT2 (monoacylglycerol O-acyltransferase 2)
- PLA2G4A (phospholipase A2 group IVA)
- LRAT (lecithin retinol acyltransferase)
- PLD1 (phospholipase D1)
- PLD6 (phospholipase D family member 6)
- ATP8A2 (ATPase phospholipid transporting 8A2)
- ATP8B4 (ATPase phospholipid transporting 8B4 (putative))
- CHPT1 (choline phosphotransferase 1)
- PITPNB (phosphatidylinositol transfer protein beta)
- ATP10D (ATPase phospholipid transporting 10D (putative))
- BDH1 (3-hydroxybutyrate dehydrogenase 1)
- PCTP (phosphatidylcholine transfer protein)
- CEPT1 (choline/ethanolamine phosphotransferase 1)
- PCYT1A (phosphate cytidylyltransferase 1A, choline)
- LPCAT2 (lysophosphatidylcholine acyltransferase 2)
- ATP8A1 (ATPase phospholipid transporting 8A1)
- PEBP1 (phosphatidylethanolamine binding protein 1)
- PLA2G4E (phospholipase A2 group IVE)
- PLA2G1B (phospholipase A2 group IB)
- PLA2G4C (phospholipase A2 group IVC)
- ATP10A (ATPase phospholipid transporting 10A (putative))
- SGMS1 (sphingomyelin synthase 1)
- LCAT (lecithin-cholesterol acyltransferase)
- CHKA (choline kinase alpha)
- PLD3 (phospholipase D family member 3)
- ATP8B1 (ATPase phospholipid transporting 8B1)
- LPCAT3 (lysophosphatidylcholine acyltransferase 3)
- APOA5 (apolipoprotein A5)
- PLA2G6 (phospholipase A2 group VI)
- PLA2G4B (phospholipase A2 group IVB)
- ATP8B3 (ATPase phospholipid transporting 8B3)
- PLA2G10 (phospholipase A2 group X)
- PLSCR4 (phospholipid scramblase 4)

Gene set: PC(20:3(5Z,8Z,11Z)/22:2(13Z,16Z))
Link: http://www.hmdb.ca/metabolites/HMDB08383
